GO term: negative regulation of Schwann cell proliferation
Species: Homo sapiens
Database: Gene Ontology annotations
Description: Any process that decreases the frequency or extent of the multiplication or reproduction of Schwann cells, resulting in the expansion of their population. Schwann cells are a type of glial cell in the peripheral nervous system.
Identifier: GO:0010626
Parent terms: is a regulation of Schwann cell proliferation; is a negative regulation of glial cell proliferation
Regulates: negatively regulates Schwann cell proliferation
Aspect: biological process
Evidence codes: IEA electronic annotation; IGI genetic interaction; ISS sequence or structural similarity

Genes annotated directly (6):
- ASCL2 (achaete-scute family bHLH transcription factor 2): involved in, IEA
- CERS2 (ceramide synthase 2): involved in, ISS; IEA
- DICER1 (dicer 1, ribonuclease III): involved in, ISS
- RNF10 (ring finger protein 10): involved in, ISS; IEA
- SKI (SKI proto-oncogene): acts upstream of or within, IGI with TGFB1 PMID:15312649
- SOX10 (SRY-box transcription factor 10): involved in, IEA
